Organism: Homo sapiens
Source: Harmonizome dataset GeneRIF Biological Term Annotations
Set type: biological term
Association: gene-biological term associations from literature-supported statements describing functions of genes
Measurement: association by literature curation

Genes (23):
ADORA3 CLEC4E CREB1 CXCL10 DNASE1 EGFR F3 IL1A IL1R1 IRF3 IRF7 MAPK1 MAPK14 MYD88 PTK2 SFTPA1 SLAMF1 TICAM1 TLR1 TLR2 TLR3 TLR4 TLR9

Gene list: toll
